Organism: Homo sapiens
Source: Harmonizome dataset DisGeNET Gene-Phenotype Associations
Set type: phenotype
Association: gene-phenotype associations curated from genetic association studies
Measurement: genetic association by data aggregation from genome-wide association and other genetic association studies

Genes (36):
EFL1 HLA-DQA1 PEX12 ANTXR2 PNLIP SBDS SLC10A2 ABCC8 CLMP SAR1B HLA-DQB1 SPINK1 BAAT ZFP57 SHPK EPHX1 CFTR PTF1A PTRH2 KCNJ11 PLAGL1 PRSS2 CTRC ACOX2 DNAJC21
COX4I2 HSD3B7 CYP7B1 LIPA PRSS1 LBR SLC7A7 TJP2 AKR1D1 SRP54 EIF2AK3

Gene set: Steatorrhea
Link: https://www.disgenet.org/browser/0/1/0/C0038238
